# ZNF90 (zinc finger protein 90)

Organism: Homo sapiens
Source: ChEA3 tissue library, breast
Content: genes co-expressed with the factor in samples of this tissue

Co-expressed genes (300):
ZIK1P1 PRXL2C HMGB1P39 ZNF835 RP11-339B9.1 ZNF843 GEMIN6 COQ6 LRTOMT CCNB3P1 MTND2P12 ZNF583 HSP90AB7P BNIP3P28 SCIMP ZNF554 CFAP68 EBPL ASB18 AC019109.1 AC025335.1 APOBEC3D ARHGAP42P5 FAAP24 CEACAM22P
MTCO1P25 BSND NSRP1 CTD-2521M24.4 DAND5 ZBTB8B RFTN2 MRPL48 LYRM4 CTD-2651B20.5 AICDA IZUMO2 CCDC150 SNRNP35 PRR23C ANKRD45 TNFRSF9 LILRA5 BCL2L15 TSPAN10 RP1-34L19.1 PSPN NKAP RP11-266I3.1 SPMIP8
TRMT10B IDO2 RP11-15G8.1 OR7D2 ZFP37 FAM90A24 ZNF556 ZNF713 CMB9-22P13.1 NMNAT1 TVP23A AC111200.2 SLC26A8 ART4 ATP1A4 RP11-2I17.1 ZNF726 SEC14L6 CHST6 CA14 LRRC2 NLRP12 ZNF844 NICN1 CTD-2006C1.13
RPLP0P2 MOBP AC016712.1 MORN3 RPS6P20 ZNF716 ZNF826P ARHGAP42P4 ZNF383 TM4SF20 EFCAB11 CCL16 FAM161A GIMAP2 BRDT MRPS17 CTRC FTLP6 RP11-153I24.5 KLKP1 SNX22 HSP90AB6P CRPPA RP11-124D2.7 KIF6
PCBD2 LRRC57 NPFFR1 UQCRHL MTFMT WFDC8 SUN3 ZNF566 FAM221B RP11-365F18.3 IL10 DUSP28 SPACA9 DRAXIN AC110926.4 FAM90A10 TRAPPC5 TAS2R4 SMAGP HYKK FBXO43 GPR82 ZIM3 HSPE1P10 MAP1LC3C
NDST3 RGSL1 TLL2 WHAMM DACT3 PMCHL1 MRLN C17orf75 NFKBIA CA5A RP11-111M22.2 RNF125 RP11-29O6.2 PSMG4 RP11-597D13.7 C2orf81 C2orf92 TRMT9B VSX1 RP11-617J18.1 TIPE3 CEP19 OR51E2 POLR3K LRRC37A5P
FBXO48 FEM1A TLCD5 VSIG1 MYL10 CRYZL1 CSF2RA SAG ZNF665 RP11-1217F2.21 ADGRG2 METTL2B PSMD9 EXD1 TM2D1 KCTD19 SLC60A2 LCTL FAM229B SCAI CRIPTO FCF1 RYR3 FAM90A12 CLLU1
SLC7A9 FBXO36 PROS2P AL354828.2 AS3MT ZBTB8A ZNF620 C3orf62 GRK4 AC007040.11 SPACA6 MPLKIP ZNF283 KLHL26 ABCB5 MSS51 SNUPN FRRS1L FOXL2NB GUSBP5 ZNF674 HAP1 PPIL3 ZNF345 CTD-2530H12.5
PPP5D1P HRH4 MTND1P10 RASGRP4 RP11-354K4.1 RP11-505K9.4 ZNF321P CPT1C PDLIM1P3 PRDM14 RP11-805L22.2 RP11-1281K21.3 CIMIP2A ANKS4B ST3GAL2 LRRC74B ANXA13 CCDC158 ZNF347 LRRC19 AP4S1 RP11-501C14.9 ASPA RPL21P135 ZNF225
NANOG RABEPK SLC27A5 SLC25A34 IZUMO1 SMCO4 ACTG1P9 NME6 SDHAF4 MYCBPAP RP11-515E23.1 HINFP PKNOX1 CFAP107 RASGRP3 ZNF684 PLCXD1 AC010886.2 STMND1 AC073065.3 RP11-231P20.2 DHODH LRP2BP AC156455.2 CH17-60O17.11
IGHVII-44-2D CTD-3088G3.8 TMEM116 DNAI4 FRMPD3 CFAP97D1 HOATZ ARL11 OTUD6A ISY1 RP11-346I3.2 CLCN3P1 ARPIN P2RX5-TAX1BP3 FAM151B RSPH10B2 ZNF396 CRX LRRC36 RP4-777G9.1 SPMIP5 KARS1P2 ZNF567 TAF3 BCL2L14
DAPK2 TMEM169 HMGB1P8 CYP20A1 RP11-640M9.4 RP11-687F6.4 AGMAT TPTE2P2 CCDC127 MS4A10 AP1M1 TLCD2 LRRC37A9P MANSC1 SKA1 RP11-791G16.2 FAM90A2P ZDHHC24 RP11-1109M24.12 PDZD7 RP11-307A17.2 RAD51D FADS6 RP11-81A1.8 AKAP5
